Organism: Homo sapiens
Source: Rat Genome Database disease ontology annotations
Evidence codes: IAGP association of genotype and phenotype

Genes annotated directly (3):
- FAM149B1 (family with sequence similarity 149 member B1): IAGP from ClinVar; IAGP from OMIM; IAGP from ClinVar PMID:25741868
- LSM7 (LSM7 homolog, U6 small nuclear RNA and mRNA degradation associated): IAGP from ClinVar PMID:25741868
- TBC1D32 (TBC1 domain family member 32): IAGP from ClinVar PMID:25741868

Disease: Joubert syndrome 36
A Joubert syndrome that is characterized by global developmental delay, ocular movement abnormalities, and mesoaxial polydactyly and that has material basis in homozygous mutation in the FAM149B1 gene on chromosome 10q22.2.
Identifier: DOID:0061338
Synonyms: FAM149B1-related disorder; JBTS36
Parent terms: is a autosomal recessive disease; is a Joubert syndrome
